Organism: Saccharomyces cerevisiae S288C
Source: Alliance of Genome Resources disease annotations
Evidence codes: IEA electronic annotation

Associated genes (2):
- KSS1 (mitogen-activated serine/threonine-protein kinase KSS1): marker via orthology, IEA based on Mapk1 (Rno)
- FUS3 (mitogen-activated serine/threonine-protein kinase FUS3): marker via orthology, IEA based on Mapk1 (Rno)

Further genes annotated to more specific terms (1):
SOD2

Disease: urethral obstruction
Partial or complete blockage in any part of the URETHRA that can lead to difficulty or inability to empty the URINARY BLADDER. It is characterized by an enlarged, often damaged, bladder with frequent urges to void.
Identifier: DOID:12577
Synonyms: obstruction of urethra; urethral obstructions
Parent terms: is a urinary tract obstruction; is a urethral disease
Child terms with annotated genes: bladder neck obstruction (1)
